iModulon: EatR iModulon
Species: Pseudomonas aeruginosa PAO1
Database: iModulonDB, dataset precise411
Regulator: EatR
Function: Ethanolamine utilization
Category: Amino Acid and Nucleotide Biosynthesis
Overlap with the known regulon: precision 80%, recall 100%
Method: independent component analysis of an RNA expression compendium
Expression variance explained: 0.16%

Member genes:
- exaC (PA1984): NAD+ dependent aldehyde dehydrogenase ExaC [Energy production and conversion]
- PA4022: aldehyde dehydrogenase [Energy production and conversion]
- PA4023: transporter [Amino acid transport and metabolism]
- eutB (PA4024): ethanolamine ammonia-lyase large subunit [Amino acid transport and metabolism]
- PA4025: ethanolamine ammonia-lyase small subunit [Amino acid transport and metabolism]
